late onset of menarche
Mus musculus, Mouse Genome Informatics, Mammalian Phenotype annotations of single-gene genotypes

the onset of menstrual cycles occurs at a later age than normal

Identifier: MP:0003377
Parent terms: is a delayed sexual maturation

Genes whose perturbation gives this phenotype (1):
- Tac2 (tachykinin 2): Tac2<tm1Tigm>/Tac2<tm1Tigm> PMID:25574869
